Organism: Aspergillus nidulans FGSC A4
Source: Gene Ontology annotations
Aspect: molecular function
Evidence codes: IBA biological aspect of ancestor; IEA electronic annotation

Genes annotated directly (2):
- ANIA_00626 (protein ngn22): enables, IEA
- gup1: enables, IBA; IEA

GO term: glucosamine 6-phosphate N-acetyltransferase activity
Catalysis of the reaction: D-glucosamine 6-phosphate + acetyl-CoA = N-acetyl-D-glucosamine 6-phosphate + CoA + H+.
Identifier: GO:0004343
Synonyms: glucosamine-phosphate N-acetyltransferase activity
Parent terms: is a N-acetyltransferase activity
